Organism: Sus scrofa
Source: Gene Ontology annotations
Aspect: biological process
Evidence codes: IBA biological aspect of ancestor; IEA electronic annotation

Genes annotated directly (2):
- BSX (brain specific homeobox): involved in, IBA
- NANOG (Nanog homeobox): involved in, IBA

Genes annotated directly: involved in, IEA (12):
- ASCL2 (achaete-scute family bHLH transcription factor 2)
- CTR9 (CTR9 homolog, Paf1/RNA polymerase II complex component)
- FZD7 (frizzled class receptor 7)
- LEO1 (LEO1 homolog, Paf1/RNA polymerase II complex component)
- METTL14 (methyltransferase 14, N6-adenosine-methyltransferase non-catalytic subunit)
- MTF2 (metal response element binding transcription factor 2)
- PADI4 (peptidyl arginine deiminase 4)
- PHF19 (PHD finger protein 19)
- RTF1 (RTF1 homolog, Paf1/RNA polymerase II complex component)
- SETD6 (SET domain containing 6, protein lysine methyltransferase)
- TCF15 (transcription factor 15)
- TUT4 (terminal uridylyl transferase 4)

Further genes annotated to more specific terms (12):
MMP24, SIX2, NANOS2, CDH2, PROX1, HES1, HES5, NOTCH1, DLL1, JAG1, SOX9, PIWIL2

GO term: stem cell population maintenance
The process by which an organism or tissue maintains a population of stem cells of a single type. This can be achieved by a number of mechanisms: stem cell asymmetric division maintains stem cell numbers; stem cell symmetric division increases them; maintenance of a stem cell niche maintains the conditions for commitment to the stem cell fate for some types of stem cell; stem cells may arise de novo from other cell types.
Identifier: GO:0019827
Parent terms: is a multicellular organismal process; is a maintenance of cell number
Child terms with annotated genes: germ-line stem cell population maintenance (2); somatic stem cell population maintenance (2); neuronal stem cell population maintenance (8)
